Organism: Saccharomyces cerevisiae S288C
Source: Gene Ontology annotations
Aspect: biological process
Evidence codes: IBA biological aspect of ancestor

Genes annotated directly (2):
- HST4 (NAD-dependent histone deacetylase HST4): involved in, IBA
- TRA1 (histone acetyltransferase TRA1): involved in, IBA

GO term: DNA repair-dependent chromatin remodeling
A chromatin remodeling process that allows DNA repair enzyme to access genomic DNA and repair DNA lesions.
Identifier: GO:0140861
Synonyms: DNA damage-dependent chromatin remodelling
Parent terms: is a chromatin remodeling; part of DNA damage response
